Organism: Mus musculus
Source: miEAA, miRWalk GO mature

microRNAs (11):
mmu-miR-103-3p, mmu-miR-107-3p, mmu-miR-17-5p, mmu-miR-19b-3p, mmu-miR-206-3p, mmu-miR-223-3p, mmu-miR-24-3p, mmu-miR-297a-5p, mmu-miR-301b-3p, mmu-miR-340-5p, mmu-miR-34b-5p

microRNA set: GO0046785 microtubule polymerization
